Compounds and their targets, DrugCentral
Organism: Cryptococcus neoformans var. neoformans serotype D

mycophenolic acid: Inosine-5'-monophosphate dehydrogenase (Q5KP44; pIC50 6.92; unclassified)
